Organism: Homo sapiens
Source: Harmonizome dataset PFOCR Pathway Figure Associations 2023
Set type: pathway

Genes (7):
- CDH1 (cadherin 1)
- GSK3B (glycogen synthase kinase 3 beta)
- SMAD3 (SMAD family member 3)
- SMAD4 (SMAD family member 4)
- SMAD2 (SMAD family member 2)
- LEF1 (lymphoid enhancer binding factor 1)
- TGFB1 (transforming growth factor beta 1)

Set: PMC1415320__F6
The proposed TGFB1 signaling mechanism that promotes EMT (Pathway Figure Optical Character Recognition, )
Study: PMC1415320
Link: https://pfocr.wikipathways.org/figures/PMC1415320__F6.html
